GO term: protein guanylyltransferase activity
Species: Homo sapiens
Database: Gene Ontology annotations
Description: Catalysis of the reaction: GTP + protein = diphosphate + guanylyl-protein; mediates the addition of an guanylyl (guanosine 5'-monophosphate; GMP group) to specific residues of target proteins.
Identifier: GO:0044600
Parent terms: is a guanylyltransferase activity
Aspect: molecular function
Evidence codes: IBA biological aspect of ancestor; IDA direct assay

Genes annotated directly (2):
- TSLIG1 (tRNA splicing ligase complex subunit 1): contributes to, IDA (has input RTCB) PMID:38493148; IBA | enables, IDA (has input RTCB; directly positively regulates RNA ligase (GTP) activity) PMID:38493148
- RTCB (RNA 2',3'-cyclic phosphate and 5'-OH ligase): contributes to, IDA (has input RTCB) PMID:38493148
